Organism: Dictyostelium discoideum
Source: Gene Ontology annotations
Aspect: molecular function
Evidence codes: IBA biological aspect of ancestor; IEA electronic annotation; ISS sequence or structural similarity

Genes annotated directly (2):
- prpf8 (Mov34/MPN/PAD-1 domain-containing protein): enables, IEA
- cwc2 (pre-mRNA-splicing factor cwc2): enables, ISS; IBA

Genes annotated directly: enables, IBA (6):
DDB_G0271014, DDB_G0274995, DDB_G0290649, DDB_G0291836, lsm4, prpf4

GO term: U6 snRNA binding
Binding to a U6 small nuclear RNA (U6 snRNA).
Identifier: GO:0017070
Parent terms: is a snRNA binding
